Organism: Caenorhabditis elegans
Source: WormBase phenotype annotations

Genes whose perturbation gives this phenotype (36):
- bath-42 (BTB and MATH domain-containing protein 42): (allele) WB:WBVar00251255; (RNAi) WBPaper00032915
- cnb-1 (EF-hand domain-containing protein;Protein phosphatase 2B regulatory subunit cnb-1): (allele) WBPaper00031862
- cnp-3 (Calcineurin-interacting protein 3): (allele) WBPaper00031862
- egl-1 (Programmed cell death activator egl-1): (allele) WBPaper00000635
- egl-13 (HMG box domain-containing protein;Transcription factor egl-13): (allele) WBPaper00000635
- egl-15 (Myoblast growth factor receptor egl-15;receptor protein-tyrosine kinase): (allele) WBPaper00000635
- egl-17 (uncharacterized protein): (allele) WBPaper00000635
- egl-2 (Potassium voltage-gated channel protein eag): (allele) WBPaper00000635
- egl-23 (Potassium channel domain-containing protein): (allele) WBPaper00000635
- egl-24: (allele) WBPaper00000635
- egl-26 (Egg-laying defective protein 26): (allele) WBPaper00000635
- egl-30 (Guanine nucleotide-binding protein subunit alpha): (allele) WBPaper00000635
- egl-31: (allele) WBPaper00000635
- egl-33: (allele) WBPaper00000635
- egl-36 (Potassium voltage-gated channel protein egl-36): (allele) WBPaper00000635
- egl-38 (Paired box protein 5 homolog): (allele) WBPaper00000635
- egl-5 (Homeobox protein egl-5): (allele) WBPaper00000635
- exp-2 (BTB domain-containing protein): (allele) WBPaper00002305
- exp-3: (allele) WBPaper00002305
- lin-29 (C2H2-type domain-containing protein;Zinc finger transcription factor lin-29): (allele) WBPaper00000635
- lin-7 (Protein lin-7 homolog): (allele) WBPaper00000635
- paqr-2 (Adiponectin receptor protein): (allele) WBPaper00000635
- sdc-1 (C2H2-type domain-containing protein;Zinc finger protein sdc-1): (allele) WBPaper00000635
- ser-1 (G-protein coupled receptors family 1 profile domain-containing protein): (allele) WBPaper00028900
- sup-10 (Putative potassium channel regulatory protein sup-10): (allele) WBPaper00002305
- sup-9 (Two pore potassium channel protein sup-9): (allele) WBPaper00002305
- tax-6 (Serine/threonine-protein phosphatase 2B catalytic subunit): (allele) WBPaper00031862
- unc-103 (Cyclic nucleotide-binding domain-containing protein;Potassium voltage-gated channel unc-103): (allele) WBPaper00002305
- unc-43 (Calcium/calmodulin-dependent protein kinase II association-domain domain-containing protein;Calcium/calmodulin-dependent protein kinase type II): (allele) WBPaper00002305
- unc-53 (Adapter protein unc-53;Calponin-homology (CH) domain-containing protein): (allele) WBPaper00000635
- unc-54 (Myosin-4): (allele) WBPaper00000635
- unc-58 (Potassium channel domain-containing protein;Uncoordinated protein 58): (allele) WBPaper00002305
- unc-59 (Septin): (allele) WBPaper00000635
- unc-85 (putative histone chaperone asf-1): (allele) WBPaper00000635
- unc-86 (Transcription factor unc-86): (allele) WBPaper00000635
- unc-93 (Putative potassium channel regulatory protein unc-93): (allele) WBPaper00002305

Phenotype: egg laying levamisole resistant
Animals are not induced to lay eggs in reponse to exogenous levamisole. In C. elegans, levamisole stimulates egg-laying.
Identifier: WBPhenotype:0001339
Parent terms: is a levamisole resistant; is a egg laying response to drug variant
